Slc16a6
Mus musculus, miEAA, NPInter mature

microRNAs (11):
- mmu-miR-148a-3p
- mmu-miR-1954
- mmu-miR-26a-5p
- mmu-miR-26b-3p
- mmu-miR-291a-3p
- mmu-miR-291b-3p
- mmu-miR-297b-3p
- mmu-miR-297c-3p
- mmu-miR-320-3p
- mmu-miR-541-5p
- mmu-miR-710
